# GST C

Organism: Homo sapiens
Source: Enrichr library Pfam Domains 2019
Set type: genes whose proteins contain a domain or belong to a family
Resource: https://pfam.xfam.org/

Genes (14):
GSTT2, GSTM3, EEF1E1, GSTA1, EPRS1, GSTT4, AIMP2, VARS1, EEF1G, GSTT2B, MARS1, GSTT1, GSTM2, GSTM5
